Organism: Homo sapiens
Source: Enrichr library PanglaoDB Augmented 2021
Set type: marker genes of a cell type
Resource: https://panglaodb.se/

Genes (132):
- A2M (alpha-2-macroglobulin)
- ACSBG1 (acyl-CoA synthetase bubblegum family member 1)
- ADCY2 (adenylate cyclase 2)
- ADCY8 (adenylate cyclase 8)
- ADCYAP1R1 (ADCYAP receptor type I)
- ADGRA1 (adhesion G protein-coupled receptor A1)
- ADGRB3 (adhesion G protein-coupled receptor B3)
- AKAP6 (A-kinase anchoring protein 6)
- ALDH1L1 (aldehyde dehydrogenase 1 family member L1)
- AMER2 (APC membrane recruitment protein 2)
- AQP4 (aquaporin 4)
- ASTN1 (astrotactin 1)
- ATP1A2 (ATPase Na+/K+ transporting subunit alpha 2)
- ATP1B2 (ATPase Na+/K+ transporting subunit beta 2)
- ATP2B2 (ATPase plasma membrane Ca2+ transporting 2)
- ATP7A (ATPase copper transporting alpha)
- BAALC (BAALC binder of MAP3K1 and KLF4)
- BICD2 (BICD cargo adaptor 2)
- BTBD17 (BTB domain containing 17)
- C11orf87 (chromosome 11 open reading frame 87)
- CA10 (carbonic anhydrase 10 (inactive))
- CADM2 (cell adhesion molecule 2)
- CADM3 (cell adhesion molecule 3)
- CAMK2A (calcium/calmodulin dependent protein kinase II alpha)
- CDC42EP4 (CDC42 effector protein 4)
- CDH20 (cadherin 20)
- CHL1 (cell adhesion molecule L1 like)
- CLVS2 (clavesin 2)
- CNTN2 (contactin 2)
- CTNNA2 (catenin alpha 2)
- DAO (D-amino acid oxidase)
- DLG2 (discs large MAGUK scaffold protein 2)
- DPP6 (dipeptidyl peptidase like 6)
- EGFR (epidermal growth factor receptor)
- ELAVL3 (ELAV like RNA binding protein 3)
- FABP7 (fatty acid binding protein 7)
- FAIM2 (Fas apoptotic inhibitory molecule 2)
- FAM107A (family with sequence similarity 107 member A)
- FAM181B (family with sequence similarity 181 member B)
- GABRG1 (gamma-aminobutyric acid type A receptor subunit gamma1)
- GAP43 (growth associated protein 43)
- GDF10 (growth differentiation factor 10)
- GFAP (glial fibrillary acidic protein)
- GJA1 (gap junction protein alpha 1)
- GJB6 (gap junction protein beta 6)
- GPM6B (glycoprotein M6B)
- GPR37L1 (G protein-coupled receptor 37 like 1)
- GRIA1 (glutamate ionotropic receptor AMPA type subunit 1)
- GRIA2 (glutamate ionotropic receptor AMPA type subunit 2)
- GRIA3 (glutamate ionotropic receptor AMPA type subunit 3)
- GRIA4 (glutamate ionotropic receptor AMPA type subunit 4)
- GRIN2A (glutamate ionotropic receptor NMDA type subunit 2A)
- GRIN2B (glutamate ionotropic receptor NMDA type subunit 2B)
- GRIN3A (glutamate ionotropic receptor NMDA type subunit 3A)
- GRM3 (glutamate metabotropic receptor 3)
- GRM5 (glutamate metabotropic receptor 5)
- HEPACAM (hepatic and glial cell adhesion molecule)
- HOPX (HOP homeobox)
- HTR5A (5-hydroxytryptamine receptor 5A)
- ITGB1 (integrin subunit beta 1)
- ITIH3 (inter-alpha-trypsin inhibitor heavy chain 3)
- KCNA2 (potassium voltage-gated channel subfamily A member 2)
- KCND3 (potassium voltage-gated channel subfamily D member 3)
- KCNIP1 (potassium voltage-gated channel interacting protein 1)
- KCNJ10 (potassium inwardly rectifying channel subfamily J member 10)
- KCNJ9 (potassium inwardly rectifying channel subfamily J member 9)
- KIF1B (kinesin family member 1B)
- KIFBP (kinesin family binding protein)
- LRRC3B (leucine rich repeat containing 3B)
- LRRC4C (leucine rich repeat containing 4C)
- LRRTM2 (leucine rich repeat transmembrane neuronal 2)
- LRRTM3 (leucine rich repeat transmembrane neuronal 3)
- LSAMP (limbic system associated membrane protein)
- MAGI2 (membrane associated guanylate kinase, WW and PDZ domain containing 2)
- MAPK10 (mitogen-activated protein kinase 10)
- METRN (meteorin, glial cell differentiation regulator)
- MMD2 (monocyte to macrophage differentiation associated 2)
- MT3 (metallothionein 3)
- NCAN (neurocan)
- NFASC (neurofascin)
- NPAS3 (neuronal PAS domain protein 3)
- NRXN1 (neurexin 1)
- NRXN3 (neurexin 3)
- NTRK2 (neurotrophic receptor tyrosine kinase 2)
- NTRK3 (neurotrophic receptor tyrosine kinase 3)
- NTSR2 (neurotensin receptor 2)
- OPALIN (oligodendrocytic myelin paranodal and inner loop protein)
- OPCML (opioid binding protein/cell adhesion molecule like)
- P2RX7 (purinergic receptor P2X 7)
- P2RY1 (purinergic receptor P2Y1)
- PHYHIPL (phytanoyl-CoA 2-hydroxylase interacting protein like)
- PIRT (phosphoinositide interacting regulator of transient receptor potential channels)
- PLP1 (proteolipid protein 1)
- PLPPR4 (phospholipid phosphatase related 4)
- PMP2 (peripheral myelin protein 2)
- PPFIA2 (PPFI scaffold protein A2)
- PSD2 (pleckstrin and Sec7 domain containing 2)
- PTCH1 (patched 1)
- PTPN5 (protein tyrosine phosphatase non-receptor type 5)
- PTPRZ1 (protein tyrosine phosphatase receptor type Z1)
- RAPGEF4 (Rap guanine nucleotide exchange factor 4)
- RBFOX1 (RNA binding fox-1 homolog 1)
- RFTN2 (raftlin family member 2)
- RFX4 (regulatory factor X4)
- RGS7BP (regulator of G protein signaling 7 binding protein)
- RUFY3 (RUN and FYVE domain containing 3)
- S100B (S100 calcium binding protein B)
- SCN1A (sodium voltage-gated channel alpha subunit 1)
- SCN2A (sodium voltage-gated channel alpha subunit 2)
- SEPTIN4 (septin 4)
- SHISA6 (shisa family member 6)
- SLC1A2 (solute carrier family 1 member 2)
- SLC1A3 (solute carrier family 1 member 3)
- SLC39A12 (solute carrier family 39 member 12)
- SLC4A4 (solute carrier family 4 member 4)
- SLC6A1 (solute carrier family 6 member 1)
- SLCO1C1 (solute carrier organic anion transporter family member 1C1)
- SLITRK2 (SLIT and NTRK like family member 2)
- SPARCL1 (SPARC like 1)
- SPHKAP (SPHK1 interactor, AKAP domain containing)
- ST8SIA3 (ST8 alpha-N-acetyl-neuraminide alpha-2,8-sialyltransferase 3)
- STMN4 (stathmin 4)
- SYNPR (synaptoporin)
- TCEAL5 (transcription elongation factor A like 5)
- TCEAL6 (transcription elongation factor A like 6)
- TNR (tenascin R)
- TRPM3 (transient receptor potential cation channel subfamily M member 3)
- TTC21B (tetratricopeptide repeat domain 21B)
- UFL1 (UFM1 specific ligase 1)
- VIM (vimentin)
- VSTM2A (V-set and transmembrane domain containing 2A)
- ZEB2 (zinc finger E-box binding homeobox 2)

Gene set: Bergmann Glia
